Organism: Homo sapiens
Source: ChEA3 tissue library, skin
Content: genes co-expressed with the factor in samples of this tissue

Co-expressed genes (300):
ETV3L, PRSS35, SLC7A2, RGS4, COL4A1, E2F6P2, ZNF469, CHSY3, COL4A2, VCAM1, ANKRD1, AP000936.1, PCDHA6, FOXS1, OR7E19P, ADAMTS12, MMP23A, SHISA3, MAB21L2, SERPINA9, ICAM1, SPARC, GATA6, TGFB2, OR5B15P,
PCDHA1, INHBA, PLOD1, MYL4, TMEM59L, FSCN2, CCN2, PCDHA12, FOXL1, RP11-350D17.3, TNFRSF10D, RCN1P2, DCLK3, FOXC2, PCDHB5, ADAMTS7P1, LDHAP7, STK38L, TAGLN, ITGA11, CCDC190, LIF, SDC2, IGFBP7, CNN1,
RP11-544O24.2, TMEM151A, FERMT2, CX3CL1, MEDAG, COL5A1, PAPPA, NRK, SELE, LOXL2, NTN4, MYMK, POSTN, AC007919.18, DACT1, MLLT11, AQP7P3, COL5A3, ELFN1, CCL20, KRT18P28, GSC, RCAN1, KCTD20, HCN2,
ANKRD26P1, INS-IGF2, CALY, IL17B, OR5B19P, SIX2, EDIL3, FBN2, GS1-184P14.2, RP11-359E7.3, LRRC32, ENC1, KCTD5, LTBP1, AFAP1, SERPINH1P1, SYNPO, BMP1, FKBP10, PTP4A1P1, RAMP1, FSTL1, MAP3K7CL, SERPINH1, CRYAB,
SERPINE1, PXDN, EFHD1, RP11-505O17.1, MYH10, BPGM, ITGA8, RP11-761N21.2, DAPK3, COL8A1, FN1, SPOCD1, PCDHA2, PCDH10, RP11-1221G12.2, RP11-1E1.2, FAM219A, MEST, MAFK, COL5A2, POFUT2, HES4, TPM1, GALNT2, MYOCD,
OLFM2, ITGAV, PRPS1, RP11-541E12.1, P3H1, LGMN, BAMBI, PCDHA11, GDI1, RAC3, GFPT2, PYCR1, FLT1, CSRP1, MICAL2, HOXB9, RP11-589C21.2, ICAM5, LRRC17, PPP1R14A, P4HA1, MAGED4B, NXPH4, TSLIG3A, STAT4,
LOX, AL034550.1, SLC39A7, PLEKHG2, DLX1, BTN2A1, ARFGAP1, BGN, OR7H1P, PCDHB2, LOXL3, BRSK1, RP1-130H16.18, STC2, ADCY6, CYTL1, STX12, MAPK11, EPB41L3, ITM2C, TAS2R1, TOR1B, GABRR2, SYT16, NREP,
IFNGR2, CALD1, PCDHGA3, KCNG1, NPR3, BMS1P13, AKAP12, TNFAIP1, CYP4F44P, NPPB, ACTG2, PLXNA3, GLIPR1, ALDH18A1, EPHA5, PEAR1, RP11-420K14.9, UNC93B3, IQCJ-SCHIP1, EHD1, DOK1, VCL, PVR, FAM8A5P, SCUBE3,
FZD8, NFKB2, SRGN, C19orf81, HMX1, NOMO2, IL6, PICALM, ADAM23, ANXA6, LASP1, KRT18, DRP2, AC006486.9, DNASE1L1, YBX2P1, NOMO3, C11orf24, MESTP1, SIX1, SEC61A1, MSX2, UBE2SP2, LAMC1, PCDHA7,
ADAMTS7, CTPS1, PLEKHA3P1, ITGB1BP2, FAM50A, COL11A1, NOMO1, OR5B10P, MAGED1, RP11-411B10.5, MAGED2, SLC7A6, RRBP1, ACHE, RP11-49E18.1, SCAMP5, ORMDL3, SLC39A14, VASH1, FBN1, RP11-16P20.2, YKT6, TMEM178B, CHPF2, TMEM200C,
MXRA7, ADGRB2, CHPF, E2F6P4, NCDN, CHST15, GALNT10, NME4, ADORA2A, HBQ1, SCYL1, GATA4, ACTN1, FAM222A, ITIH3, MNX1, ACTG1P13, RP6-24A23.6, CMAHP, HOXB8, RP11-326I11.1, FBLL1, SPDYC, SULT1E1, RP11-73M18.2,
MYADML2, CTAGE1, UNC93B7, ANKRD52, SCG2, ERFE, HSPB6, TUSC3, PTGER4P2, QSOX1, OCRL, C1QL4, TLR4, RP11-96J15.1, SMARCA1, KLHL5, BID, RP11-82H13.2, CCL1, FXR2, GBX1, NKX2-5, SHISA8, SHB, CDX2

Transcription factor: BARX1 (BARX homeobox 1)
